# Ptgs2

Organism: Mus musculus
Source: miEAA, miRTarBase mature

microRNAs (2):
mmu-miR-26b-5p, mmu-miR-101a-3p
